Gene set: Glomerulonephritis
Species: Homo sapiens
Database: Enrichr library Rare Diseases AutoRIF ARCHS4 Predictions
Set type: genes associated with a disease
Resource: https://amp.pharm.mssm.edu/geneshot/

Genes (200):
ABCD1, ACOD1, ACP2, ACP5, ACSL1, ADORA2A, ADPRH, AMPD3, ANPEP, ANXA11, ARAP1, ARHGAP31, ARHGEF11, BCL3, C1QA, C1QC, C2, C3AR1, CAPG, CASP5, CCR1, CCR5, CCRL2, CD14, CD163,
CD274, CD4, CD40, CD68, CEBPB, CH507-9B2.1, CHMP4B, CMKLR1, CREG1, CSF1R, CTSA, CTSB, CTSD, CTSH, CTSZ, CXCL16, CXCL3, CYBA, CYP27A1, DHX58, DRAM1, EHBP1L1, EHD1, ELF4, ELL,
EMILIN2, FCER1G, FCGRT, FLVCR2, FOLR2, FOSL2, FTL, FURIN, GAA, GAK, GBP2, GM2A, GNAI2, GPR132, GPR84, GRAMD1A, GRINA, GRN, HCK, HELZ2, HEXB, HLA-A, HLA-DRB1, ICAM1, IER3,
IFI30, IFIH1, IFNGR2, IL10RA, IL13RA1, IL15RA, IL1B, IL1RN, IL27, IRAK2, IRF5, KCNQ1, LACTB, LAMP1, LAP3, LAPTM5, LGALS9, LGMN, LHFPL2, LILRB1, LILRB2, LILRB4, LILRB5, LITAF, LRP10,
LYN, MAN2B1, MAP2K3, MAPKAPK2, METRNL, MGAT1, MMP19, MMP9, MOB3C, MSC, MVP, MYO9B, NFKB1, NFKB2, NFKBIE, NINJ1, NIPAL4, NPC2, NPL, NR1H3, NUCB1, OASL, OGFR, OSCAR, PARP10,
PARP12, PFKFB3, PIK3AP1, PIK3R5, PILRA, PIM3, PLAUR, PLEKHM2, PLEKHO1, PLEKHO2, PML, PPP1R18, PRKCD, PSAP, PTGS2, PTPN1, RAB20, RAB7B, RAPGEF1, RELB, RIPK1, RNASE1, RNF19B, SBNO2, SDF4,
SELENOP, SIGLEC1, SIGLEC9, SIRPA, SLAMF7, SLC15A3, SLC2A6, SLC43A2, SOCS1, SOCS3, SOD2, SPHK1, SPI1, SPSB1, SQOR, SRC, STAB1, STAT6, STX11, TAP1, TBC1D2B, TCIRG1, TEP1, TGOLN2, TICAM1,
TLN1, TLR2, TMBIM1, TMEM127, TMEM51, TNF, TNFAIP2, TNFRSF14, TNFRSF1A, TNFRSF1B, TNIP1, TNS3, TOM1, TPP1, TRAF1, TRIM25, TRIP10, TYMP, TYROBP, UNC93B1, VASP, VSIG4, XXBAC-BPG116M5.17, ZC3H12A, ZNFX1
